Varicocele
Homo sapiens, Enrichr library Jensen DISEASES

Set type: genes associated with a disease
Resource: http://diseases.jensenlab.org/

Genes (21):
ZNF85, PRL, GNRH1, CCT6B, TCP11, ACR, HSFY2, DRG2, SHBG, CCIN, TEKT3, CIRBP, SEMG2, PRM2, PRM1, CSN1S1, CCM2, CMTM2, HCG24, DPY19L2, HSFY1
